Gene list: intrahepatic bile duct
Species: Danio rerio
Database: FishEnrichr library Phenotype GeneRIF
Set type: genes linked to the term through PubMed papers that mention both

Genes (15):
vps18, sox9b, cldn15lb, notch1a, shbg, nf2b, jag2b, add3a, ifng1, jag1b, id2a, trappc11, ifng1r, cdk5, onecutl
